Organism: Homo sapiens
Source: Harmonizome dataset HMDB Metabolites of Enzymes
Set type: metabolite
Association: protein-metabolite associations by manual literature curation
Measurement: association by literature curation

Genes (77):
ABCB4, APOA5, ARFGAP1, ATP10A, ATP10B, ATP10D, ATP11A, ATP11B, ATP11C, ATP8A1, ATP8A2, ATP8B1, ATP8B2, ATP8B3, ATP8B4, ATP9A, BDH1, CEPT1, CHKA, CHPT1, CLC, LCAT, LPCAT1, LPCAT2, LPCAT3,
LRAT, LYPLA1, LYPLA2, MOGAT2, PCTP, PCYT1A, PCYT1B, PEBP1, PEBP4, PEMT, PITPNA, PITPNB, PITPNM1, PITPNM2, PITPNM3, PLA2G10, PLA2G12A, PLA2G12B, PLA2G15, PLA2G1B, PLA2G2A, PLA2G2C, PLA2G2D, PLA2G2E, PLA2G2F,
PLA2G3, PLA2G4A, PLA2G4B, PLA2G4C, PLA2G4D, PLA2G4E, PLA2G4F, PLA2G5, PLA2G6, PLB1, PLCD3, PLD1, PLD2, PLD3, PLD4, PLD6, PLSCR1, PLSCR2, PLSCR3, PLSCR4, PLSCR5, PLTP, PNPLA6, PTDSS1, SCGB1A1,
SGMS1, SGMS2

Set: PC(20:0/14:1(9Z))
Link: http://www.hmdb.ca/metabolites/HMDB08263
